# Paroxysmal Nocturnal Hemoglobinuria 2

Organism: Homo sapiens
Source: Rat Genome Database disease ontology annotations
Evidence codes: IAGP association of genotype and phenotype

Genes annotated directly (1):
- PIGT (phosphatidylinositol glycan anchor biosynthesis class T): IAGP from ClinVar; IAGP from OMIM; IAGP from ClinVar PMID:25741868

Identifier: DOID:9008263
Synonyms: PNH2
Parent terms: is a paroxysmal nocturnal hemoglobinuria
